# nasal cavity cancer

Organism: Caenorhabditis elegans
Source: Alliance of Genome Resources disease annotations
Evidence codes: IEA electronic annotation

A respiratory system cancer that is located in the nasal cavity.

Associated genes (1):
- sox-2 (HMG box domain-containing protein;Transcription factor sox-2): implicated via orthology, IEA based on SOX2 (Hsa)

Further genes annotated to more specific terms (17):
blmp-1, gpx-3, gpx-4, gpx-5, pgp-1, pgp-12, pgp-14, pgp-2, pgp-3, pgp-4, pgp-5, pgp-6, pgp-7, pgp-8, pgp-9, snfc-5, sta-1

Identifier: DOID:10811
Synonyms: malignant neoplasm of nasal cavities; malignant tumor of the nasal cavity
Parent terms: is a respiratory system cancer; is a nasal cavity disease; is a Sinonasal Neoplasms
Child terms with annotated genes: nasal type extranodal NK/T-cell lymphoma (16); nasal cavity carcinoma (1)
